Transcription factor: GLIS3 (GLIS family zinc finger 3)
Organism: Homo sapiens
Source: ChEA3, GTEx co-expression library
Content: the 300 genes whose expression follows the factor's most closely across GTEx samples

Co-expressed genes (300):
SDC2, CLN5, CREB3L2, CANX, MESD, RGL3, SEC63, FGFRL1, CPQ, PDIA3, TG, WWC2, TCTN3, TSHR, ATP13A3, TMEM267, NPNT, HSP90B1, PPIB, PPIL4, DNAAF4, PLPP3, ZNF804B, PDE8B, PTPN9,
KCNJ16, GOLGA8M, PAX8, LINC01571, NKX2-1-AS1, PRTG, EPOR, CRYGN, SLC5A8, RRBP1, SLC26A4, ZNF114, IYD, FOXE1, OSMR, STAU1, POFUT2, UST, TPO, FNDC3B, TMED10, CALR, SDCCAG8, LIPG, NKX2-1,
ARL13B, SNX1, FNDC3A, FSCN2, MSANTD2, WDR72, HOOK3, SELENON, RMST, CTSB, TMED4, ZNF486, IL6ST, VEGFA, UGGT2, SCUBE3, UGDH-AS1, ITGB3, PARM1, LCN12, SLC12A8, ZNF618, SELENOF, TMED7, PLVAP,
INPP5J, GOLGA8R, SPRED1, SEC31A, TMEM263, TLE6, SLC26A7, TCTN1, SEC24D, SLC33A1, GOLGA8Q, SLC39A14, TMEM39A, PDIA6, MAT2A, SMAD9, HHEX, TCEAL9, CNN3, SLC25A29, POLI, SLC17A5, EEF1AKMT3, SALL4, FRAS1,
BMP8A, MIR3907, TXNDC15, SPRED2, DNAJC3, PKHD1L1, LNCNEF, TRIM8, TMEM243, DCTD, GOLGA8B, UFM1, GATAD1, INTS10, SAV1, SLC16A4, SNED1, SLC2A10, DAP, PDIA4, C16orf89, SEPTIN2, TMEM248, FUBP3, GRK1,
SRGAP1, PLOD2, RBMS3, COL23A1, MAGT1, APLP2, ZNF676, RAB13, SFTA3, FARP1, JADE1, GLG1, WWTR1-AS1, ITGAV, CTBP2, LCA5, TMEM50B, ERLIN2, JARID2, AGRN, TUBA4A, LMAN1, PABPC1L, LINC02036, MIR100HG,
B3GNT9, ZNF496, ZFAND1, P3H4, HEG1, STT3A, ACADL, LINC01508, BCAM, PIBF1, WDR19, TASOR2, ZNF214, FREM2, CDR2, SNHG32, IFT25, NUPR1, TM9SF1, TTC17, LTBP3, HIRA, PTPRG, BICC1, NID2,
ADM2, DOP1B, GLIS2, ODR4, CFAP97, SLC30A5, VEGFC, DIO1, EFEMP1, GLIS3-AS1, DNAJC10, SPART-AS1, HMCES, PTTG1IP, TMEM184C, ZNF300, DTWD1, ZNF737, APBB2, ID4, LAYN, SPRING1, DM1-AS, DCDC2, KLHL14,
DNAJB11, TSPAN31, DNAJC1, GLT8D2, LRP2, TTC28, RCBTB1, UTRN, PGF, LINC00896, PRDM5, ID3, MAN1A2, SLC25A21-AS1, GANAB, MAN2B2, NRP1, IRS1, ARF4, APTR, EFCAB13, SEMA3D, AFF1, HEMK1, EFEMP2,
TMEM214, CD63, MCFD2, LINC01265, CYBRD1, MTCH1, IFT140, SALL1, SLC43A3, ZNF22, KDELR2, AFAP1L2, TRAM1, GGT5, ARFGAP3, RAB11B, TDRP, PRDM16, LEPROT, SLFN11, MANF, PGM3, SUFU, NF1, PPARGC1B,
PLSCR4, ACVR1, SIX5, PIK3C2A, TTC14, PCED1A, MBIP, NEAT1, ALG5, TOP6BL, TNPO1, KATNAL2, NAV2, PLA2R1, IVD, NUS1, HEBP1, RMND5A, ENPP1, GNA14, LINC00240, LRP6, HYOU1, LINC01444, LRSAM1,
RASSF4, ATP6AP2, LNCSRLR, ENTREP1, ZNF296, PLEKHH1, SPRY4, KCNE4, BEND7, LYSMD4, BDH2, CRELD2, FGF7, RPUSD3, FAM3C, SMAD3, OR2A1, PRKD1, CDC14B, FKBP7, INO80C, FKBP10, SH3RF1, ESAM, TECR
